pylori
Homo sapiens, Harmonizome dataset GeneRIF Biological Term Annotations

Set type: biological term
Association: gene-biological term associations from literature-supported statements describing functions of genes
Measurement: association by literature curation

Genes (304):
IRF9, GJA4, SOX2, ABL1, EPHX1, MYC, ITGB3, ROCK1, CD209, BCL2, SERPINE1, TG, CYBA, HLA-DQA1, IL6ST, RUNX3, MARK2, ABCB1, AICDA, TP53AIP1, VIL1, IL6, B2M, ERBB2, WWOX,
NQO1, MYD88, TGFB1, FOXP3, NFKB1, CD74, HNRNPK, CXCL8, CDKN2A, GSTT1, SELL, CDX2, IGF2R, IL4R, MIR370, APEX1, LCN2, ITGAL, GHRL, CTCF, CCR7, AGER, TP53BP2, LTB4R, LY96,
HLA-DRB1, FUT3, ADIPOQ, TLR4, TNFRSF10A, TPO, IL13, ICAM1, CD55, MAP2K1, GZMB, BAK1, GSTM3, PCNA, AIFM3, CLDN4, MSI1, RELA, PPP1R13L, ABO, B3GNT5, TGFA, MIR1290, H19, BIRC3,
BIRC5, MUC5AC, MIR21, SRF, MIR141, ZEB1, PTK2, ATOH1, CCKBR, TNFRSF10B, TP53, HSPA4, MAPK3, ITGA5, PPARG, PGA3, TSLP, RECK, CCL5, TIMP1, SSTR3, PGC, HRH2, SMOX, OSM,
OCLN, BMP2, SP1, MPO, PTGS1, CHUK, IL10, TRIB3, CDA, CHI3L1, HMOX1, CCL19, SOCS2, MIR30B, NEWENTRY, TERT, CD69, DMBT1, MTHFR, CYSLTR1, MIR584, IFIH1, CYP2E1, GATA4, MS4A1,
TJP1, CFLAR, PRKCD, LGR5, NKX6-1, TLR2, MIR146A, TP73, GSK3B, TFF1, CASP1, CD14, CHIA, MBL2, FASLG, SMAD5, OGG1, USF2, MIR222, MET, PEBP1, AKT1, PTPRA, PDX1, CBLIF,
AQP4, IL18, IFNGR1, LEP, TLR1, PTGS2, MUC1, CDH1, NFE2L2, MMP2, FOXO3, CAPN1, SERPINA1, IGF2, ELK1, BID, SFTPD, PROC, SRC, IL4, ODC1, SOCS3, PARP1, ATP4A, MMP9,
PAX6, MMP3, LAT2, TFF3, MMP7, CHIT1, USF1, IL2, MSH2, BCL10, IL23A, MIR155, MAP3K7, ITGB2, DEFB104A, NPPB, MDM2, ITGB1, GATA5, SELE, F2, CRP, TNFSF10, DCC, MIF,
VDR, RB1, JAK2, HAMP, PAK1, IL17F, RAC1, IL1RN, PKD2, GKN1, KEAP1, FOXM1, FUCA2, GAB1, MUC6, CAV1, ADAM10, DEFB4A, CTTN, VDAC1, SDC4, CDC42, STAT3, PON1, COMT,
SLPI, NOD2, MOS, ATR, FHIT, IL12A, GSTM1, SMAD4, CTSK, CTNND1, SELP, LAMP3, EGFR, SHH, MLH1, GAST, IL12B, IL33R, FOS, BAX, HRAS, A4GNT, CEBPB, ALOX5, CTNNB1,
FCGR2B, AREG, IFNG, DEFB103B, KRT20, AQP3, STAT1, PTPN11, CYP2C19, FOXO1, TFF2, CCL2, PLAU, CRK, MGMT, CAMK2G, IL17A, VCP, EZR, ILK, HSP90AB1, MAP3K5, KLF5, MMP1, ATG16L1,
HPGD, LTA, NOD1, CXCR3, IL1B, SLC7A2, CASP3, MAPK1, CD44, F2RL1, HLA-DQB1, TNF, PLAUR, MAP2K2, DEFA5, MAPK8, CD274, EGR1, SATB1, VEGFA, DEFA1B, ADM, TLR5, CDKN1B, IRX1,
JUN, FUT2, NOS2, S100A8
